# Neurites

Organism: Rattus norvegicus
Source: miEAA, miRWalk Organs mature

microRNAs (2):
rno-miR-141-3p, rno-miR-21-5p
